# MBD

Organism: Homo sapiens
Source: Enrichr library Pfam Domains 2019
Set type: genes whose proteins contain a domain or belong to a family
Resource: https://pfam.xfam.org/

Genes (9):
BAZ2A, BAZ2B, MBD1, MBD2, MBD3, MBD4, MECP2, SETDB1, SETDB2
